Organism: Mus musculus
Source: Gene Ontology annotations
Aspect: cellular component
Evidence codes: IBA biological aspect of ancestor; IDA direct assay; IEA electronic annotation; ISO sequence orthology; TAS traceable author statement

Genes annotated directly (22):
- Sycp1 (synaptonemal complex protein 1): is active in, IBA | located in, IDA (part of spermatocyte) PMID:17696610
- Tnp1 (transition protein 1): is active in, IBA | located in, TAS PMID:11385107; ISO
- Topbp1 (topoisomerase (DNA) II binding protein 1): located in, IDA (part of spermatocyte) PMID:17696610
- Tnp2 (transition protein 2): located in, TAS PMID:11385107
- H2ax (H2A.X variant histone): located in, IDA (part of spermatocyte) PMID:17696610
- Mlh3 (mutL homolog 3): located in, IDA (part of spermatocyte) PMID:17696610
- Rec8 (REC8 meiotic recombination protein): located in, IDA (part of spermatocyte) PMID:17696610
- Smad1 (SMAD family member 1): is active in, ISO
- Stag3 (STAG3 cohesin complex component): located in, IDA (part of spermatocyte) PMID:17696610
- Actrt3 (actin related protein T3): located in, IDA PMID:18692047
- Sycp3 (synaptonemal complex protein 3): located in, IDA (part of spermatocyte) PMID:17696610
- Mlh1 (mutL homolog 1): located in, IDA (part of spermatocyte) PMID:17696610
- Blm (Bloom syndrome, RecQ like helicase): located in, IDA (part of spermatocyte) PMID:17696610
- Rpa1 (replication protein A1): located in, IDA (part of spermatocyte) PMID:17696610
- Trip13 (thyroid hormone receptor interactor 13): located in, IDA (part of spermatocyte; part of testis) PMID:17696610
- Tcfl5 (transcription factor-like 5 (basic helix-loop-helix)): located in, IDA (part of primary spermatocyte; part of testis) PMID:15585666; IDA (part of secondary spermatocyte; part of testis) PMID:15585666
- Actl7a (actin-like 7a): located in, IDA (part of spermatid) PMID:12672658
- Hspa2 (heat shock protein family A (Hsp70) member 2): located in, IDA (part of spermatid) PMID:17035236
- H1f9 (H1.9 linker histone): located in, ISO
- Ran (RAN, member RAS oncogene family): located in, ISO
- Terf2 (telomeric repeat binding factor 2): located in, IDA (part of spermatocyte) PMID:17696610
- Kif6 (kinesin family member 6): located in, ISO; IEA

GO term: male germ cell nucleus
The nucleus of a male germ cell, a reproductive cell in males.
Identifier: GO:0001673
Synonyms: male germ-cell nucleus
Parent terms: is a germ cell nucleus
